microRNA set: UCCUAGU
Species: Homo sapiens
Database: miEAA, miRBase Seed family mature

microRNAs (1):
- hsa-miR-7975
